Organism: Mus musculus
Source: Gene Ontology annotations
Aspect: molecular function
Evidence codes: IEA electronic annotation; ISO sequence orthology

Genes annotated directly (1):
- Cyp1a1 (cytochrome P450, family 1, subfamily a, polypeptide 1): enables, ISO; IEA

Further genes annotated to more specific terms (5):
- Nqo2 (N-ribosyldihydronicotinamide quinone reductase 2)
- mt-Cytb (cytochrome b, mitochondrial)
- Uqcrh (ubiquinol-cytochrome c reductase hinge protein)
- Cyc1 (cytochrome c-1)
- Uqcrfs1 (ubiquinol-cytochrome c reductase, Rieske iron-sulfur polypeptide 1)

GO term: oxidoreductase activity, acting on diphenols and related substances as donors
Catalysis of an oxidation-reduction (redox) reaction in which a diphenol or related substance acts as a hydrogen or electron donor and reduces a hydrogen or electron acceptor.
Identifier: GO:0016679
Parent terms: is a oxidoreductase activity
Child terms with annotated genes: dihydronicotinamide riboside quinone reductase activity (1); quinol-cytochrome-c reductase activity (4)
